negative regulation of transcription by RNA polymerase III
Homo sapiens, Gene Ontology annotations

Any process that stops, prevents, or reduces the frequency, rate or extent of transcription mediated by RNA polymerase III.

Identifier: GO:0016480
Synonyms: down regulation of transcription from RNA polymerase III promoter; down-regulation of transcription from RNA polymerase III promoter; downregulation of transcription from RNA polymerase III promoter; negative regulation of transcription from Pol III promoter; negative regulation of transcription from RNA polymerase III promoter
Parent terms: is a regulation of transcription by RNA polymerase III; is a negative regulation of DNA-templated transcription
Regulates: negatively regulates transcription by RNA polymerase III
Aspect: biological process
Evidence codes: IBA biological aspect of ancestor; IDA direct assay; IEA electronic annotation

Genes annotated directly (4):
- MAF1 (MAF1 negative regulator of RNA polymerase III): involved in, IDA PMID:17499043; IDA PMID:18377933; IDA PMID:20233713; IEA; 1 more
- NAB2 (NGFI-A binding protein 2): acts upstream of or within, IDA PMID:8668170
- PRDX5 (peroxiredoxin 5): involved in, IDA PMID:10095767
- SETD5 (SET domain containing 5): involved in, IEA
